# Hydrocephalus, Normal Pressure

Organism: Homo sapiens
Source: DisGeNET, all sources
Class: Disease or Syndrome

Score 0.3 or more (1):
CFAP43

Score 0.1 to 0.3 (7):
ERCC8, CSF2, ERCC6, LAMC2, NPHP1, TUBB3, PMPCA

Score below 0.1, mostly text-mined (36):
- NXPH1 (neurexophilin 1)
- ALDH3A2 (aldehyde dehydrogenase 3 family member A2)
- APOE (apolipoprotein E)
- AQP4 (aquaporin 4)
- ACE (angiotensin I converting enzyme)
- MUC1 (mucin 1, cell surface associated)
- UMOD (uromodulin)
- INVS (inversin)
- ANKS3 (ankyrin repeat and sterile alpha motif domain containing 3)
- NPHP4 (nephrocystin 4)
- NEK8 (NIMA related kinase 8)
- ALB (albumin)
- BCL2 (BCL2 apoptosis regulator)
- C3 (complement C3)
- EPO (erythropoietin)
- PAX2 (paired box 2)
- PRKD1 (protein kinase D1)
- PRNP (prion protein (Kanno blood group))
- PSEN1 (presenilin 1)
- PSMD10 (proteasome 26S subunit, non-ATPase 10)
- TAFAZZIN (tafazzin, phospholipid-lysophospholipid transacylase)
- TNF (tumor necrosis factor)
- TRPC1 (transient receptor potential cation channel subfamily C member 1)
- TYRP1 (tyrosinase related protein 1)
- VIM (vimentin)
- PROM1 (prominin 1)
- PER2 (period circadian regulator 2)
- TBPL1 (TATA-box binding protein like 1)
- MAPKBP1 (mitogen-activated protein kinase binding protein 1)
- DNAJC13 (DnaJ heat shock protein family (Hsp40) member C13)
- MLYCD (malonyl-CoA decarboxylase)
- NPHP3 (nephrocystin 3)
- CPVL (carboxypeptidase vitellogenic like)
- GLIS2 (GLIS family zinc finger 2)
- ANKS6 (ankyrin repeat and sterile alpha motif domain containing 6)
- MIR4274 (microRNA 4274)

UMLS: C0020258
